Relations of Homo sapiens RBM24 in curated interaction databases, through Pathway Commons

RBM24 interacts with ANKRD40 (IntAct/BioGRID) [PMID 26186194, 28514442, 33961781]; C10orf55 (IntAct/BioGRID) [PMID 32296183]; CALML3 (IntAct/BioGRID) [PMID 26186194, 28514442]; CALML5 (IntAct/BioGRID) [PMID 26186194, 28514442, 33961781]; CREBBP (BioGRID) [PMID 32238831]; CRYAB (IntAct/BioGRID) [PMID 26186194, 28514442, 33961781]; DAZAP2 (IntAct/BioGRID) [PMID 32296183]; DMKN (IntAct/BioGRID) [PMID 26186194, 28514442]; DUX4L9 (BioGRID) [PMID 26816005]; EPPK1 (IntAct/BioGRID) [PMID 26186194, 28514442, 33961781]; EVPL (IntAct/BioGRID) [PMID 26186194, 28514442, 33961781]; IGHG2 (IntAct) [PMID 28514442]; IVL (IntAct/BioGRID) [PMID 26186194, 28514442, 33961781]; JUP (BioGRID) [PMID 26186194, 33961781]; LGALS7 (IntAct/BioGRID) [PMID 26186194, 28514442, 33961781]; LGALS7B (IntAct/BioGRID) [PMID 26186194, 28514442, 33961781]; MACROH2A1 (IntAct/BioGRID) [PMID 26186194, 28514442]; MYC (BioGRID) [PMID 35013218]; MYCN (BioGRID) [PMID 35013218]; PIK3IP1 (BioGRID) [PMID 33961781]; PKP1 (BioGRID) [PMID 26186194, 33961781]; PKP3 (IntAct/BioGRID) [PMID 26186194, 28514442, 33961781]; PLCD1 (IntAct/BioGRID) [PMID 26186194, 28514442, 33961781]; POU2AF1 (IntAct/BioGRID) [PMID 32296183]; PPL (IntAct/BioGRID) [PMID 26186194, 28514442, 33961781].
RBM24 interacts with PPP2R5A (BioGRID) [PMID 26186194]; PPP2R5B (BioGRID) [PMID 26186194, 28514442]; QSOX1 (BioGRID) [PMID 26186194]; RBFOX1 (IntAct/BioGRID/HPRD) [PMID 16713569]; RBM38 (IntAct/BioGRID) [PMID 26186194, 28514442, 33961781, 35271311]; RBPMS (IntAct/BioGRID) [PMID 32296183]; SERPINB13 (IntAct/BioGRID) [PMID 26186194, 28514442, 33961781]; SERPINB2 (IntAct/BioGRID) [PMID 26186194, 28514442, 33961781]; SERPINB3 (IntAct/BioGRID) [PMID 28514442, 33961781]; SERPINB5 (IntAct/BioGRID) [PMID 26186194, 28514442, 33961781]; SS18L2 (BioGRID) [PMID 33961781]; TRIM29 (IntAct/BioGRID) [PMID 26186194, 28514442, 33961781]; TYMP (IntAct/BioGRID) [PMID 26186194, 28514442, 33961781]; UBQLN2 (IntAct/BioGRID) [PMID 32296183].